Compound: PD230004
Species: Homo sapiens
Database: Probes & Drugs

Targets (12):
- ALDH1A1 (aldehyde dehydrogenase 1 family member A1): biochemical pActivity 4.4
- ATM (ATM serine/threonine kinase): biochemical pActivity 4.6
- FDHA: biochemical pActivity 5.0
- FFP: biochemical pActivity 4.45
- FTL (ferritin light chain): biochemical pActivity 5.05
- HPGD (15-hydroxyprostaglandin dehydrogenase): biochemical pActivity 4.65
- HSF1 (heat shock transcription factor 1): cellular pActivity 4.68
- KDM4E (lysine demethylase 4E): biochemical pActivity 5.18
- LMNA (lamin A/C): biochemical pActivity 4.45
- MAPT (microtubule associated protein tau): biochemical pActivity 4.7
- NPSR1 (neuropeptide S receptor 1): biochemical pActivity 5.6
- TGR: biochemical pActivity 5.45
